Organism: Mus musculus
Source: miEAA, miRTarBase mature

microRNAs (2):
mmu-miR-466g, mmu-miR-1954

microRNA set: Eny2
